microRNA set: Tmem38b
Species: Mus musculus
Database: miEAA, miRTarBase mature

microRNAs (8):
- mmu-miR-532-3p
- mmu-miR-504-5p
- mmu-miR-335-3p
- mmu-miR-3090-3p
- mmu-miR-3102-3p
- mmu-miR-5127
- mmu-miR-3105-3p
- mmu-miR-150-5p
